GRHL3-related orofacial clefting
Homo sapiens, GenCC gene-disease validity submissions

Identifier: MONDO:0100579

Genes (1):
- GRHL3 (grainyhead like transcription factor 3): definitive (autosomal dominant, ClinGen) PMID:24360809 PMID:27018475
